actomyosin contractile ring organization
Candida dubliniensis CD36, Gene Ontology annotations

A process which results in the assembly, arrangement of constituent parts, or disassembly of an actomyosin contractile ring.

Identifier: GO:0044837
Synonyms: cytokinesis, actomyosin contractile ring organization
Parent terms: is a cell cycle process; is a cortical actin cytoskeleton organization; is a actomyosin structure organization; part of cytoskeleton-dependent cytokinesis
Child terms with annotated genes: actomyosin contractile ring assembly (7); actomyosin contractile ring contraction (4); actomyosin contractile ring maturation (1)
Aspect: biological process
Evidence codes: IEA electronic annotation

Genes annotated directly (1):
- SAC6 (fimbrin): acts upstream of or within, IEA

Further genes annotated to more specific terms (10):
CD36_00310, COF1, CD36_26170, TPM2, CD36_41840, IQG1, CDC14, CD36_06270, RVS161, MLC1
